# retina vasculature development in camera-type eye

Organism: Mus musculus
Source: Gene Ontology annotations
Aspect: biological process
Evidence codes: IDA direct assay; IEA electronic annotation; IGI genetic interaction; IMP mutant phenotype

The process whose specific outcome is the progression of the vasculature of the retina over time, from its formation to the mature structure.

Genes annotated directly (25):
- Acvr2b (activin receptor IIB): involved in, IMP PMID:19903896
- Acvrl1 (activin A receptor, type II-like 1): involved in, IMP PMID:19903896
- Bmpr2 (bone morphogenetic protein receptor type 2): involved in, IMP PMID:19903896
- Cgnl1 (cingulin-like 1): acts upstream of or within, IMP PMID:29016873
- Cyp1b1 (cytochrome P450, family 1, subfamily b, polypeptide 1): acts upstream of or within, IMP (results in development of capillary endothelium) PMID:19005183; IMP (results in development of retina blood vessel) PMID:19005183
- Fzd4 (frizzled class receptor 4): acts upstream of or within, IMP PMID:23217714; IMP PMID:25083995; IMP PMID:25414188
- Hif1a (hypoxia inducible factor 1, alpha subunit): acts upstream of or within, IMP (results in development of retina blood vessel) PMID:21212189
- Large1 (LARGE xylosyl- and glucuronyltransferase 1): acts upstream of or within, IMP PMID:16111892
- Lrp5 (low density lipoprotein receptor-related protein 5): acts upstream of or within, IMP PMID:22272305; IMP PMID:25083995
- Mir218-1 (microRNA 218-1): acts upstream of or within, IMP PMID:20947829
- Mir218-2 (microRNA 218-2): acts upstream of or within, IMP PMID:20947829
- Mir23a (microRNA 23a): acts upstream of or within, IMP PMID:21536891
- Mir23b (microRNA 23b): acts upstream of or within, IMP PMID:21536891
- Mir24-1 (microRNA 24-1): acts upstream of or within, IMP PMID:21536891
- Mir24-2 (microRNA 24-2): acts upstream of or within, IMP PMID:21536891
- Mir27a (microRNA 27a): acts upstream of or within, IMP PMID:21536891
- Mir27b (microRNA 27b): acts upstream of or within, IMP PMID:21536891
- Ndp (Norrie disease (pseudoglioma) (human)): acts upstream of or within, IDA PMID:15716406; IMP PMID:15716406; IMP PMID:18978344; IMP PMID:23217714; 5 more
- Nrp1 (neuropilin 1): acts upstream of or within, IMP PMID:25414188
- Pdgfb (platelet derived growth factor subunit B): acts upstream of or within, IMP PMID:25224828
- Pdgfra (platelet derived growth factor receptor, alpha polypeptide): involved in, IGI with Pdgfrb PMID:11239463; IEA
- Pdgfrb (platelet derived growth factor receptor, beta polypeptide): involved in, IGI with Pdgfra PMID:11239463; IMP PMID:14624252; IEA
- Rom1 (rod outer segment membrane protein 1): acts upstream of or within, IMP PMID:20300562
- Tgfb1 (transforming growth factor, beta 1): acts upstream of or within, IDA PMID:29715368
- Vstm4 (V-set and transmembrane domain containing 4): acts upstream of or within, IDA PMID:31698979

Further genes annotated to more specific terms (6):
- Arhgef15 (Rho guanine nucleotide exchange factor 15)
- Clic4 (chloride intracellular channel 4)
- Col4a1 (collagen, type IV, alpha 1)
- Lama1 (laminin, alpha 1)
- Rhoj (ras homolog family member J)
- Slc4a7 (solute carrier family 4, sodium bicarbonate cotransporter, member 7)

Identifier: GO:0061298
Synonyms: retinal vasculature development
Parent terms: is a vasculature development; part of retina development in camera-type eye
Child terms with annotated genes: retina vasculature morphogenesis in camera-type eye (11)
